# regulation of neuron apoptotic process

Organism: Xenopus laevis
Source: Gene Ontology annotations
Aspect: biological process
Evidence codes: IEA electronic annotation

Any process that modulates the occurrence or rate of cell death by apoptotic process in neurons.

Genes annotated directly: acts upstream of or within, IEA (4):
- pcsk9.L (proprotein convertase subtilisin/kexin type 9 L homeolog)
- pcsk9.S (proprotein convertase subtilisin/kexin type 9 S homeolog)
- bax.L (BCL2-associated X protein L homeolog)
- bax.S (BCL2-associated X protein S homeolog)

Further genes annotated to more specific terms (16):
foxo3.L gdnf.L fbxw7.S vstm2l.L stat3.L fbxw7.L crlf1.S vstm2l.S cdk5.L rilpl1.L clcf1.L crlf1.L foxb1.S stat3.2.L tfap2b.L ndnf.L

Identifier: GO:0043523
Synonyms: regulation of apoptosis of neuronal cells; regulation of apoptosis of neurons; regulation of neuron programmed cell death; regulation of neuronal cell programmed cell death; regulation of programmed cell death of neuronal cells; regulation of programmed cell death, neurons
Parent terms: is a regulation of apoptotic process
Regulates: regulates neuron apoptotic process
Child terms with annotated genes: negative regulation of neuron apoptotic process (10); positive regulation of neuron apoptotic process (6); regulation of oxidative stress-induced neuron intrinsic apoptotic signaling pathway (2)
